Organism: Mus musculus
Source: Gene Ontology annotations
Aspect: biological process
Evidence codes: IEA electronic annotation; IGI genetic interaction; IMP mutant phenotype; ISO sequence orthology

Genes annotated directly (8):
- Zeb2 (zinc finger E-box binding homeobox 2): acts upstream of or within, IMP (occurs in brain) PMID:25741725
- Tsku (tsukushi, small leucine rich proteoglycan): acts upstream of or within, IMP PMID:21055390
- Bhlhe22 (basic helix-loop-helix family, member e22): acts upstream of or within, IMP PMID:22284184
- Grcc10 (gene rich cluster, C10 gene): involved in, IEA; ISO
- Prdm8 (PR domain containing 8): acts upstream of or within, IMP PMID:22284184
- Pafah1b1 (platelet-activating factor acetylhydrolase, isoform 1b, subunit 1): involved in, IEA; ISO
- Nin (ninein): acts upstream of or within, IGI with Zeb2 (occurs in brain) PMID:25741725
- Szt2 (SZT2 subunit of KICSTOR complex): involved in, IEA; ISO

GO term: corpus callosum morphogenesis
The process in which the anatomical structures of the corpus callosum are generated and organized. The corpus callosum is a thick bundle of nerve fibers comprising a commissural plate connecting the two cerebral hemispheres. It consists of contralateral axon projections that provides communications between the right and left cerebral hemispheres.
Identifier: GO:0021540
Parent terms: is a central nervous system projection neuron axonogenesis; part of corpus callosum development
